Organism: Homo sapiens
Source: Harmonizome
curated annotations of genes with molecular functions

CS (citrate (Si)-synthase activity; Catalysis of the reaction: acetyl-CoA + H2O + oxaloacetate = citrate + CoA, where the acetyl group is added to the si-face of oxaloacetate; acetyl-CoA thus provides the two carbon atoms of the pro-S carboxymethyl group. (Gene Ontology, GO_0004108))
DHCR7 (sterol delta7 reductase activity)
IL20RA, IL20RB (interleukin-20 binding; Interacting selectively and non-covalently with interleukin-20. (Gene Ontology, GO_0042015))
GNPDA1, GNPDA2 (glucosamine-6-phosphate deaminase activity; Catalysis of the reaction: D-glucosamine 6-phosphate + H(2)O = beta-D-fructose 6-phosphate + NH(4)(+). (Gene Ontology, GO_0004342))
PARK7 (glyoxalase (glycolic acid-forming) activity; Catalysis of the reaction: glyoxal + H2O = glycolic acid. Catalysis occurs in the absence of a cofactor. (Gene Ontology, GO_1990422))
CR1, MASP2 (complement component C4b binding; Interacting selectively and non-covalently with the C4b product of the classical complement cascade. (Gene Ontology, GO_0001855))
AS3MT, HEMK2 (methylarsonite methyltransferase activity; Catalysis of the reaction: S-adenosyl-L-methionine + methylarsonite = S-adenosyl-L-homocysteine + dimethylarsinate. (Gene Ontology, GO_0030792))
PAPSS1, PAPSS2 (adenylylsulfate kinase activity; Catalysis of the reaction: ATP + adenylylsulfate = ADP + 3'-phosphoadenosine 5'-phosphosulfate. (Gene Ontology, GO_0004020))
SLC2A13 (myo-inositol:proton symporter activity)
CLYBL (malate synthase activity)
TIMM22, TOMM20, TOMM20L, TOMM70 (mitochondrion targeting sequence binding)
ME1, ME2, ME3 (malate dehydrogenase (decarboxylating) (NADP+) activity; Catalysis of the reaction: (S)-malate + NADP+ = pyruvate + CO2 + NADPH + H+. (Gene Ontology, GO_0004473))
MDH1, MDH1B, MDH2, ME1, ME2, ME3 (malate dehydrogenase activity; Catalysis of the reversible conversion of pyruvate or oxaloacetate to malate. (Gene Ontology, GO_0016615))
MDH1, MDH1B, MDH2 (L-malate dehydrogenase activity; Catalysis of the reaction: (S)-malate + NAD+ = oxaloacetate + NADH + H+. (Gene Ontology, GO_0030060))
MET (hepatocyte growth factor receptor activity; Combining with hepatocyte growth factor and transmitting the signal across the plasma membrane to initiate a change in cell activity. (Gene Ontology, GO_0005008))
SLC25A10, SLC25A11, UCP2 (malate transmembrane transporter activity; Catalysis of the transfer of malate from one side of the membrane to the other. Malate is a chiral hydroxydicarboxylic acid, hydroxybutanedioic acid. The (+) enantiomer is an important intermediate in metabolism as a component of both the TCA cycle and the glyoxylate cycle. (Gene Ontology, GO_0015140))
TGM2 (peptide dopaminyltransferase activity)
NTRK2 (brain-derived neurotrophic factor receptor activity; Combining with a brain-derived neurotrophic factor and transmitting the signal across the plasma membrane to initiate a change in cell activity. (Gene Ontology, GO_0060175))
PDGFRA (platelet-derived growth factor alpha-receptor activity; Combining with platelet-derived growth factor isoform PDGF-AA, PDGF-BB or PDGF-AB to initiate a change in cell activity. (Gene Ontology, GO_0005018))
GIPR (gastric inhibitory peptide receptor activity; Combining with gastric inhibitory peptide (GIP) and transmitting the signal across the membrane to activate an associated G-protein. (Gene Ontology, GO_0016519))
EFEMP1, EGFR (epidermal growth factor receptor activity; Combining with an epidermal growth factor and transmitting the signal across the plasma membrane to initiate a change in cell activity. (Gene Ontology, GO_0005006))
FLT1 (placental growth factor receptor activity; Combining with placental growth factor (PlGF) and transmitting the signal across the plasma membrane to initiate a change in cell activity. (Gene Ontology, GO_0036332))
GTF3C5, MAF1, MTOR, RPTOR (RNA polymerase III type 1 promoter sequence-specific DNA binding)
PUS1, SOX9 (steroid receptor RNA activator RNA binding; Interacting selectively and non-covalently with the steroid receptor RNA activator RNA (SRA). SRA enhances steroid hormone receptor transcriptional activity as an RNA transcript by an indirect mechanism that does not involve SRA-steroid receptor binding. (Gene Ontology, GO_0002153))
BABAM2, PEX19, PEX5, PEX5L, PEX7 (peroxisome targeting sequence binding; Interacting selectively and non-covalently with a peroxisomal targeting sequence, any of several sequences of amino acids within a protein that can act as a signal for the localization of the protein into the peroxisome. (Gene Ontology, GO_0000268))
PEX19 (peroxisome membrane class-1 targeting sequence binding; Interacting selectively and non-covalently with a class I peroxisomal membrane targeting sequence, any of several sequences of amino acids within a protein that can act as a signal for the localization of the protein into the peroxisome membrane in a PEX19-dependent manner. (Gene Ontology, GO_0036105))
GNAI1, GNAO1 (G protein-coupled serotonin receptor binding; Interacting selectively and non-covalently with a metabotropic serotonin receptor. (Gene Ontology, GO_0031821))
MTOR, PTPN18, RPTOR, ZBTB43 (RNA polymerase III general transcription initiation factor binding; Interacting selectively and non-covalently with an RNA polymerase III transcription factor, any protein required to initiate or regulate transcription by RNA polymerase III. (Gene Ontology, GO_0001025))
BDNF, NGF, NTF3, NTF4 (nerve growth factor receptor binding; Interacting selectively and non-covalently with the nerve growth factor receptor. (Gene Ontology, GO_0005163))
ESM1, GLMN (hepatocyte growth factor receptor binding; Interacting selectively and non-covalently with the hepatocyte growth factor receptor. (Gene Ontology, GO_0005171))

Collection: GO Molecular Function Annotations 2023
